Organism: Homo sapiens
Source: Harmonizome dataset GO Biological Process Annotations 2025
Set type: biological process
Association: gene-biological process associations from curated gene annotations
Measurement: association by literature curation

Genes (35):
ADIPOQ, ARPP19, C1QTNF12, C1QTNF3, CRY1, DDB1, DGKQ, EP300, ERFE, FBP1, FOXO1, GNMT, INS, KAT2A, LOC102724428, MAP4K2, MTCL2, NNMT, OGT, PDK2, PGP, PPARGC1A, PRKAG1, PRKAG2, PRKAG3,
PTPN2, SDHAF3, SELENOS, SIRT1, SIRT6, SIRT7, STK4, TELO2, USP7, ZNF692

Gene set: regulation of gluconeogenesis
Any process that modulates the frequency, rate or extent of gluconeogenesis, the formation of glucose from noncarbohydrate precursors, such as pyruvate, amino acids and glycerol. (Gene Ontology, GO_0006111)
Link: http://amigo.geneontology.org/amigo/term/GO:0006111
